Gene list: DNA-templated transcription, initiation (GO:0006352)
Species: Caenorhabditis elegans
Database: WormEnrichr library GO Biological Process 2018
Set type: genes annotated to a Gene Ontology biological process

Genes (10):
- rpc-25 (DNA-directed RNA polymerase III subunit RPC8)
- rpb-4 (RNA polymerase Rpb4/RPC9 core domain-containing protein)
- taf-2 (Transcription initiation factor TFIID subunit 2)
- gtf-2E2 (Transcription initiation factor IIE subunit beta)
- ref-2 (Zinc finger transcription factor ref-2)
- gtf-2E1 (HTH TFE/IIEalpha-type domain-containing protein)
- M106.7 (DNA-directed RNA polymerase III subunit RPC9)
- rpb-9 (DNA-directed RNA polymerase II subunit rpb-9)
- tftc-1 (GTF3C1 extended winged-helix domain-containing protein)
- rpb-7 (DNA-directed RNA polymerase II subunit RPB7)
